Organism: Homo sapiens
Source: Enrichr library GeDiPNet 2023
Set type: genes associated with a disease
Resource: http://gedipnet.bicnirrh.res.in/

Genes (24):
A2M, ABCC8, APPL1, BLK, CDKN1B, CEL, CTNNB1, GCK, HNF1A, HNF4A, HRAS, INS, KCNJ11, KLF11, NEUROD1, NR1I3, PAX4, PDX1, PHKA2, PHKG2, PRKAR1A, PTEN, TMEM70, UBE2E2

Gene set: Hepatocellular Adenoma
